GO term: maintenance of synapse structure
Species: Bos taurus
Database: Gene Ontology annotations
Description: A process that preserves the structural organistation and orientation of a synaptic cellular component such as the synaptic cytoskeleton and molecular scaffolds.
Identifier: GO:0099558
Synonyms: synaptic maintenance
Parent terms: is a cell junction maintenance; is a synapse organization
Child terms with annotated genes: maintenance of presynaptic active zone structure (5); maintenance of postsynaptic specialization structure (7)
Aspect: biological process
Evidence codes: IBA biological aspect of ancestor; IEA electronic annotation; ISS sequence or structural similarity

Genes annotated directly (3):
- CBLN1 (cerebellin 1 precursor): involved in, ISS; IBA; IEA
- GRN (granulin precursor): involved in, IEA
- PLXNA4 (plexin A4): involved in, IEA

Genes annotated directly: involved in, IBA (5):
C1QL1 C1QL2 C1QL3 C1QL4 CBLN3

Further genes annotated to more specific terms (12):
- PCLO (piccolo presynaptic cytomatrix protein)
- SHANK1 (SH3 and multiple ankyrin repeat domains 1)
- DLG2 (discs large MAGUK scaffold protein 2)
- CSMD2 (CUB and Sushi multiple domains 2)
- ERC2 (ELKS/RAB6-interacting/CAST family member 2)
- SYNGAP1 (synaptic Ras GTPase activating protein 1)
- PRICKLE1 (prickle planar cell polarity protein 1)
- RIMS1 (regulating synaptic membrane exocytosis 1)
- RAB3A (RAB3A, member RAS oncogene family)
- MPP2 (MAGUK p55 scaffold protein 2)
- RAPSN (receptor associated protein of the synapse)
- BSN (bassoon presynaptic cytomatrix protein)
